Organism: Macaca mulatta
Source: Gene Ontology annotations
Aspect: cellular component
Evidence codes: IBA biological aspect of ancestor; IEA electronic annotation

Genes annotated directly (2):
- CASP8 (caspase 8): part of, IEA
- NOC2L (NOC2 like nucleolar associated transcriptional repressor): part of, IBA

GO term: Noc1p-Noc2p complex
A heterodimer associated with 90S and 66S preribosomes. Predominantly, but not exclusively, nucleolar; involved in ribosomal large subunit biogenesis.
Identifier: GO:0030690
Parent terms: is a Noc complex; part of 90S preribosome; part of preribosome, large subunit precursor
